Organism: Homo sapiens
Source: Gene Ontology annotations
Aspect: biological process
Evidence codes: IMP mutant phenotype; TAS traceable author statement

Genes annotated directly (2):
- GPLD1 (glycosylphosphatidylinositol specific phospholipase D1): involved in, TAS PMID:17368745
- BCL11B (BCL11 transcription factor B): involved in, IMP PMID:27959755

Further genes annotated to more specific terms (3):
- JAM2 (junctional adhesion molecule 2)
- GAS6 (growth arrest specific 6)
- JAM3 (junctional adhesion molecule 3)

GO term: hematopoietic stem cell migration
The orderly movement of a hematopoietic stem cell from one site to another. A hematopoietic stem cell is a cell from which all cells of the lymphoid and myeloid lineages develop, including blood cells and cells of the immune system.
Identifier: GO:0035701
Synonyms: hemopoietic stem cell migration
Parent terms: is a cell migration
Child terms with annotated genes: hematopoietic stem cell migration to bone marrow (4)
